# StemCell_Enk06_67genes

Organism: Homo sapiens
Source: GeneSigDB
Tissue: Stem Cell
Study organism: Human
Platform: affy_HG-Focus
Source paper: PMID 16434974, Table31

Table 3. Comparison of UVB-induced expression changes of in vivo exposed intact epidermis and in vitro irradiated NHEK +  upregulated; -  downregulated; =  no change

Genes (63):
- MGMT (O-6-methylguanine-DNA methyltransferase)
- RCC1 (regulator of chromosome condensation 1)
- PPP1R15A (protein phosphatase 1 regulatory subunit 15A)
- TYMP (thymidine phosphorylase)
- TP53BP1 (tumor protein p53 binding protein 1)
- GPX2 (glutathione peroxidase 2)
- DDB2 (damage specific DNA binding protein 2)
- S100A9 (S100 calcium binding protein A9)
- H2AC19 (H2A clustered histone 19)
- BNIP3 (BCL2 interacting protein 3)
- CDKN1C (cyclin dependent kinase inhibitor 1C)
- XPA (XPA, DNA damage recognition and repair factor)
- XRCC1 (X-ray repair cross complementing 1)
- IL18 (interleukin 18)
- HSPA6 (heat shock protein family A (Hsp70) member 6)
- POLD1 (DNA polymerase delta 1, catalytic subunit)
- IFI27 (interferon alpha inducible protein 27)
- CCND2 (cyclin D2)
- POLE (DNA polymerase epsilon, catalytic subunit)
- CTSC (cathepsin C)
- MMP1 (matrix metallopeptidase 1)
- GADD45B (growth arrest and DNA damage inducible beta)
- IL13RA1 (interleukin 13 receptor subunit alpha 1)
- GPX3 (glutathione peroxidase 3)
- PRIM1 (DNA primase subunit 1)
- CASP8 (caspase 8)
- ERCC1 (ERCC excision repair 1, endonuclease non-catalytic subunit)
- TIMP1 (TIMP metallopeptidase inhibitor 1)
- TREX1 (three prime repair exonuclease 1)
- TP53BP2 (tumor protein p53 binding protein 2)
- MOAP1 (modulator of apoptosis 1)
- TNFRSF1B (TNF receptor superfamily member 1B)
- CAT (catalase)
- H2BC21 (H2B clustered histone 21)
- MYC (MYC proto-oncogene, bHLH transcription factor)
- GPX1 (glutathione peroxidase 1)
- BCL2 (BCL2 apoptosis regulator)
- CCNA1 (cyclin A1)
- SERPINB1 (serpin family B member 1)
- IL33R (interleukin 33 receptor)
- XPC (XPC complex subunit, DNA damage recognition and repair factor)
- IGFBP3 (insulin like growth factor binding protein 3)
- ATR (ATR checkpoint kinase)
- DAPK3 (death associated protein kinase 3)
- FOXN3 (forkhead box N3)
- H1-10 (H1.10 linker histone)
- H2AC8 (H2A clustered histone 8)
- H2BC7 (H2B clustered histone 7)
- BIRC2 (baculoviral IAP repeat containing 2)
- POLB (DNA polymerase beta)
- CCNG2 (cyclin G2)
- CASP1 (caspase 1)
- CCNB2 (cyclin B2)
- BCL2L1 (BCL2 like 1)
- PLAGL1 (PLAG1 like zinc finger 1)
- SERPINA1 (serpin family A member 1)
- TNFAIP3 (TNF alpha induced protein 3)
- HERC1 (HECT and RLD domain containing E3 ubiquitin protein ligase family member 1)
- CDKN1A (cyclin dependent kinase inhibitor 1A)
- GADD45A (growth arrest and DNA damage inducible alpha)
- CXCL8 (C-X-C motif chemokine ligand 8)
- CCL20 (C-C motif chemokine ligand 20)
- CDK2 (cyclin dependent kinase 2)
